Transcription factor: STAT5B (signal transducer and activator of transcription 5B)
Species: Homo sapiens
Database: ChEA3 tissue library, skin
Content: genes co-expressed with the factor in samples of this tissue

Co-expressed genes (300):
MED12, ZNF862, LRCH4, LRRC18, ALMS1, DNAH1, HLA-DMA, CYCSP38, NUTM2F, NANOGP4, TCP11X2, KNDC1, NME8, DTX2P1, OR5P1P, AC018641.7, KIR2DL4, DSCAML1, CFAP77, HMGB1P23, ZDHHC11B, CYP2C8, SRSF9P1, PRELID3BP5, OR7E155P,
OR52B4, RP3-382I10.2, RP11-794P6.2, CENPUP2, UQCRFS1P3, ABHD17AP1, RP11-434C1.6, RNFT1P2, AC114812.9, RP11-141C7.3, NCAPGP2, RP11-1280N14.3, CFAP99, ZDHHC20P3, PRDX3P4, SFTPA1, RP11-129G17.2, RP11-550I15.1, THAP12P7, MAP3K19, ZSCAN5DP, RP4-735N21.1, RP5-1092L12.2, C11orf16, WDR38,
MTCO1P21, SPAG6, NUS1P2, RP11-715G15.2, SLC25A29, OR7E36P, AC073464.11, TCP11X1, HCG27, MS4A15, WDR49, WFDC6, KSR1, ENO4, OR7E37P, DRC1, LRGUK, EGFEM1P, C1orf87, AKAP14, KB-1562D12.3, CIMIP2B, SP140, MORN5, STOML3,
RP11-366L18.1, OR10D1P, TSPOAP1, PLEKHG7, ANKRD66, HNRNPDP1, TPT1P12, PTPRT, OR8R1P, GRK3, CA10, RP11-255E6.5, CCDC187, STAT5A, AQP4, DNAH9, IQSEC1, RSPH1, TSNARE1, COL4A3, CCDC180, CFAP210, HECTD4, ATP2A3, ZZEF1,
CLEC18B, OR52H2P, VWA3B, SCGB3A1, ENKUR, TRRAP, GOLGA2P3Y, RRP7BP, MLLT6, LRRC23, FAM81B, RP11-553D4.2, TUBA4B, PIH1D2, COQ10A, ARHGAP4, RHOXF1, CNTNAP3P2, CFAP58, ENPP7P2, RALGDS, MUC4, CDHR3, SLFN14, PZP,
KMT2D, HMGB3P7, RAPGEF1, DRD1, TMEM132C, EVL, DNAH6, RP11-566K19.5, CFAP45, CFAP47, FNBP1, RP3-407E4.3, CAPSL, RPEL1, DTHD1, RNF213, OR2W2P, OR4C4P, SPTAN1, RP4-635A23.3, RP11-191A15.1, SERPINI2, ARHGAP45, ERICH3, OR2D2,
CTC-535M15.1, NDNF, SGSM2, RP11-748H22.2, DRC7, CP, CFAP206, SPCS2P3, KRT16P2, FOXJ1, H6PD, DNAAF1, CYP2B7P, HTT, PTPRS, DUXAP1, PLCG1, KATNBL1P6, FGD3, CD3E, AKNA, FAM174B, HLA-J, SLC35E1P1, SPAG17,
ARHGAP39, RNF130, SETP14, NUMA1, TBC1D10C, FANK1, CYP11A1, SPATA13, SRRM2, SLC34A2, CBX7, TPT1P3, RP4-733B9.1, AKAP13, FMNL3, IL5RA, ARHGAP30, AC012358.4, SCGB1A1, SDK1, SASH3, PLCB2, MAB21L2, XPO7, RP1,
RP11-311B14.1, IL16, RP11-208G20.3, MAPK8IP3, ABCD2, SBNO2, GAK, LRRC37A4P, RP11-206L10.2, ANKDD1B, TPM3P7, MAX, SMAP2, USP20, RP11-481N16.1, HNRNPA1P17, SUN2, SPEF2, VWA3A, PPP6R2, PLXND1, PGGHG, NISCH, CXCL17, MTHFD1P1,
DOCK2, CIBAR2, BLTP2, MAN2B1, TYK2, DNAH5, PKD1P1, RP11-287D1.3, TBC1D2B, RP13-644M16.1, SAXO2, PIK3R5, MRPS36P4, SCGB3A2, CD4, UTRN, RP11-382A20.1, MAML1, RP11-428G5.6, RASGRP2, HYDIN, RP11-1277A3.2, LDLRAD4, GNA14, RPL21P54,
CTAGE15, KIAA0825, PTPRCAP, PTPRC, GIGYF1, TMEM63A, SNAPC4, HUWE1, ABCA2, PKD1, RAB40AL, OR51K1P, CD3D, CFAP43, ITGB2, MAU2, TRGV2, NFATC1, RP3-382I10.3, RESF1, TMEM229B, DYDC2, CORO1A, CCDC39, PLEKHS1,
FYN, LENG8, ZNF609, MYO15B, MYO9B, ENGASE, ANTXRLP1, INPP4A, RASAL3, SNTN, ADCY7, NLRC5, KDM6B, SEMA4D, RASSF2, TNS1, IFT140, TRGV4, AC013264.1, DOCK8, ICOS, DNAAF11, IKBKB, CIITA, SLC5A7
